sexual sporulation resulting in formation of a cellular spore
Schizosaccharomyces pombe, Gene Ontology annotations

The formation of spores derived from the products of meiosis. A cellular spore is a cell form that can be used for dissemination, for survival of adverse conditions because of its heat and desiccation resistance, and/or for reproduction.

Identifier: GO:0043935
Parent terms: is a sporulation resulting in formation of a cellular spore; is a sexual sporulation
Child terms with annotated genes: ascospore formation (49); ascospore release from ascus (2)
Aspect: biological process
Evidence codes: IEA electronic annotation

Genes annotated directly (1):
- dlc2 (dynein light chain Dlc2): involved in, IEA

Further genes annotated to more specific terms (51):
vps1301, spo2, psy1, agn2, chs1, mde10, hse1, vps5, spo13, ypt2, npg1, rgf2, sst4, cda1, eng2, ypt3, cam1, gas4, tps1, meu10, ntp1, sec2, mok13, sar1, bgs2,
vps17, spo15, spo7, syb1, aah3, spn2, mug56, sec9, sec8, spo14, meu14, mok12, spo3, spn5, pik3, spo20, mde3, spn7, dms1, mug65, pit1, mok14, isp3, spn6, mug27,
cam2
